# N-acylsphingosine galactosyltransferase activity

Organism: Homo sapiens
Source: Gene Ontology annotations
Aspect: molecular function
Evidence codes: IBA biological aspect of ancestor; IEA electronic annotation; ISS sequence or structural similarity; TAS traceable author statement

Catalysis of the reaction: N-acylsphing-4-enine + UDP-alpha-D-galactose = a beta-D-galactosyl-(1<->1')-N-acylsphing-4-enine + H+ + UDP.

Genes annotated directly (1):
- UGT8 (UDP glycosyltransferase 8): enables, TAS; IEA; ISS; ISS (part of galactosylceramide biosynthetic process; occurs in lumenal side of endoplasmic reticulum membrane; has input N-docosanoylsphingosine); 1 more

Identifier: GO:0003851
Synonyms: 2-hydroxyacylsphingosine 1-beta-galactosyltransferase activity
Parent terms: is a UDP-galactosyltransferase activity
